hsa-miR-2682-5p
Homo sapiens, DIANA-TarBase v9

Targets supported by HITS-CLIP (1226):
BLTP2, RADIL, CD99L2, TMEM259, ADAR, LRRC57, LTN1, SSTR2, FXR1, PCDHA5, KCND3, ENSG00000285953, NEIL2, CLCN5, ITPR1, TAB3, RORB, EPC2, ZBTB44, CAMSAP1, IQCK, CAMK1G, BABAM2, XPO6, IREB2,
STT3A, ENSG00000273217, BAMBI, MAPK8IP1, LRRC7, PRICKLE1, ARF4, KIF26B, WDFY3, RTF2, DLG5, EBF1, HADH, VPS39, AGL, DUSP6, SHISA9, UBR1, HECA, CAMK2D, ITGB2, MBNL2, BEX3, TRAPPC9, KBTBD2,
NR4A3, ZNF148, TUBB4B, HHIPL1, DYNC1H1, RASGRP2, NDUFA9, U2AF2, SLC25A25, TSC2, PPM1E, PXDN, SLC45A1, SYT13, ECM1, PTPN11, RNF44, TNKS, NYAP1, SREBF2, SMN2, EGR1, LPCAT2, ARHGAP21, APOE,
RASGRP3, TP53BP1, SLC30A9, SOCS2, UBE2R2, ACKR1, MAPK9, RNF11, TRO, KIF1C, HADHA, DCTN6, FRYL, FAM114A2, LRFN5, SPTBN1, MTCL2, PITPNM1, HNRNPR, SLC25A6, KBTBD11-OT1, DIP2C, CXCL14, SH3RF1, ENSG00000283563,
ASTE1, HSPH1, SUPT5H, EDIL3, IL1RAPL1, BICRAL, PELP1, NUP205, ACOX1, CCT5, NDC1, ARF1, GFRA1, C6orf62, USP16, SDHA, BLVRA, FOXC1, SF3B1, NRXN2, URI1, FBN1, CTBP2, PPME1, ATP1B3,
TRAPPC12, UTP3, MDH2, TOX3, TRAK2, PTPN13, GAP43, LONRF1, SYT1, SHROOM2, STIP1, PCDHA2, CERS2, NARF, NFE2L1, LRRC58, WNT2, SLC39A1, PSMA1, NUP214, BTD, SCN1A, MACIR, COL25A1, TRIM2,
CELSR2, PHIP, SGTA, DUSP4, GSN, ASMTL, NISCH, VIRMA, UBA3, HECTD1, KRIT1, JUP, AGO3, OGDH, MARS1, AGAP3, ZNF366, STX5, QDPR, MED9, R3HDM2, ANXA2, RANGAP1, THBS2, ABCD2,
ANKRD52, RSPO2, FSTL1, ECPAS, NOL3, NDUFV1, UBN2, CDC73, RAB4B, SEC23B, DTNA, WDR24, ATP1A2, GFRA2, DGKI, DERL2, CARNMT1, PDK2, PCDHB15, PPP4R1, NR1D2, BLTP1, ZNF518B, PREX2, CBX2,
IL6ST, KCNN2, GAD1, TARS1, PABPC1, FAM120C, WDR17, HPDL, PFDN5, CDH6, PCM1, ARHGAP35, ZNF106, RNF157, SLC12A5, YOD1, LHFPL5, TOPBP1, MFN2, INPP4A, SYNGR1, ARHGEF10, UBR4, REP15, TCP11L2,
PI4KA, CTAGE15, ARID2, SLC6A6, MBTPS2, TPD52L2, VPS53, TBC1D9B, NLN, TAF3, MARF1, SLF2, DMTN, GSAP, MID1IP1, CASC3, ATRAID, CAMSAP2, YJU2, CDKN1A, SP4, API5, LRRC32, CSE1L, ECI1,
USP11, GSG1L, TMEM97, FZD3, CLSTN1, RIMS1, SMOC1, ABI2, GFPT1, NXF1, TTC3, CHD2, ZNF536, ENSG00000285238, PEDS1, PKD2, LRP1, TGFBRAP1, RPRD2, ACVR1C, FAM135A, PGP, EGR4, TUBB, MIER1,
CYTH2, TAOK1, CDC40, CNTNAP1, DOCK3, NEO1, RPGRIP1L, ZBTB20, WDR7, CLCN6, PTPRZ1, PALLD, SSTR1, ROS1, SCAMP1, VAT1, MECR, FRAS1, PPP2R3A, CLASP2, BTAF1, HCN1, RBM23, DCDC1, PDCD2L,
ANKRD11, PCMT1, TXNRD1, PTPRD, CAPNS1, MESP1, RABL6, STAT5B, ARHGAP12, TNFRSF10D, ADCY3, ARHGEF12, IFITM2, ZC3H7B, HERC2, SEPTIN7, RANBP10, PEG10, LARP4B, DYRK1B, SPCS2, ENSG00000289720, MICAL1, CHD4, RAE1,
ARRDC3, NRXN3, NBR1, IGFBP4, SND1, TMEM243, HLF, ENSG00000284057, RAPGEF6, PEDS1-UBE2V1, ZNF462, APLP2, IGF2R, DDX5, CTCF, RYBP, UNC80, MATR3, PDE4B, ADGRB2, PCGF5, ZNF532, SUOX, PCNP, MITF,
BHLHE41, ENSG00000256206, BPTF, WWP1, MSI2, FBXO34, SLC29A4, KIF1B, COPE, ST3GAL5, CACNA1A, MTARC2, NCOR2, ZBTB1, FAM229B, RBM12, CEP97, PGAP4, LIMCH1, ATP11B, LUC7L3, NEURL4, TOP6BL, PPP1R12A, AKAP9,
ACTB, SH3GL2, TAF5, SLC24A2, RNF19A, ASB3, LRP8, HACD2, KHDRBS3, CPAP, CPNE7, DEPDC5, PIK3R1, HOXC8, TNRC6B, UBXN10, GNPDA1, ATAD2B, PTK2B, CAMTA1, AMER1, LRRK2, RAI14, SPECC1, RASGRF1,
RASSF4, LRPPRC, UBR3, ACVR1B, ADGRL1, UGCG, EPHA4, FAT3, APEH, ZC3H14, NEDD4L, GAK, PRKDC, NTRK2, TMEM63B, GFOD1, BPNT2, ATIC, PAK1, CTNNB1, APBB3, NOTCH1, GPRC5B, IQGAP1, CUL5,
GARNL3, CDK17, NFAT5, TRIM44, LRRC8B, PICALM, MBOAT2, ANK3, AARS1, PPP1R9B, TRIM59-IFT80, ANKIB1, PHTF2, CD151, PPP2CB, PCDHA10, INSIG1, FBXL17, KMT2D, SNX30, FHL1, SNRNP40, PTP4A2, PREPL, PDE1B,
AASDH, SRBD1, NCDN, DCAF1, CHD7, NCOA7, KPNA3, FAM199X, KLHL24, CELF1, PCDHAC2, TRIM25, ZMYM3, ARPC1A, CTNND2, SMARCA2, MTA1, EXOC8, ABCC9, CACNA1C, SYT2, DNM1L, SLC12A2, PCDHA11, TVP23B,
CNKSR3, PCDHA8, METTL26, NIN, EXOC4, TCF7L2, SATB1, PRDM2, TPI1, MED27, TCP1, TRAF4, DHCR7, KIF5C, ATP1B1, XPO7, PTPN12, KAT6B, ENC1, SPART, NKRF, SNX6, KCNMA1, SNX12, CUTA,
HSP90B1, ADGRL3, NOTCH2, DNAJB1, ZMYM2, CDK13, PRKAG1, ARNT2, ARAP2, SRPRB, HSPA12A, ANKRD28, POLR3A, MAP3K11, SMG1, MEF2C, STRAP, CCNDBP1, PCDHA12, TRIM33, HMGA2, MAEA, ENSG00000284292, WHAMM, ADARB2,
ARL8B, SSBP3, SPCS1, ARPC4-TTLL3, EMC6, USP4, PLPP2, DLL4, FNBP1L, TNIK, SLC9A1, LENG1, PPP2CA, COPG2, WIPF3, ZNF417, INTU, SLC16A1, MBNL1, ELP2, TANC2, CHMP3, HSP90AB1, CUL3, FUBP3,
C3, CCN3, H6PD, EPHB6, MIA-RAB4B, PPP1R9A, FOLR1, ATXN1L, SKIDA1, RASGEF1B, REV3L, RBM15, ZBED1, DMXL2, OAT, SELENOF, FHOD3, MFSD11, ULK2, ANP32E, ATP2B4, COL12A1, TSPAN13, BUB3, FZD5,
PSMD4, STAT3, TIGD3, GPM6B, SPTSSA, WASHC2A, KAT7, CELF4, PRMT8, CLU, PDE10A, ARHGEF11, IPO5, MEGF8, SCN2A, RGS4, STXBP5L, NDRG4, CLCN3, RCN1, FERMT1, DPP10, MID2, KIDINS220, OSER1,
SENP2, ERBB4, ZNF275, NSG1, HDAC3, VSTM2A, MAN2A1, DHCR24, WASF3, CTC1, ALDOC, PYGB, PGS1, CCDC28A, ALG8, NSF, HSPA4L, BMPR1B, STMN2, BCL2L13, RXRA, USP24, MCF2L, ABCC1, SSBP2,
EVI5L, FOXRED1, BOD1L1, RELN, RAB4B-EGLN2, MYLK, EIF4G3, NUAK1, HUWE1, HAUS6, LONRF2, MIDN, SCAMP4, FN1, UTRN, GINM1, SLC7A1, TTLL12, TIAM1, IRS2, LAMB2, SMARCC1, CNOT12, CDC42BPA, GSS,
PPTC7, LUZP1, COG2, MTMR4, RBFOX1, PCF11, NIPSNAP1, BMPR2, ERC1, MTURN, TM9SF3, PRICKLE2, GPHN, OPRD1, ENSG00000256500, ARL5B, GABRG1, GCLM, GBA2, ATL2, DDAH1, WDR83, GIN1, TIGD4, TFDP1,
LIFR, GOLGA7, ENSG00000281938, FAM114A1, ACTN4, EDC4, SLC9A9, ARHGEF7, WLS, TYRO3, LOC112694756, ABCG4, SH3BGRL2, MYCBP2, CKB, HDAC4, CSRNP3, ROCK1, NUP153, ABHD10, PCLO, AP3D1, DGKD, FBXW5, CAPRIN1,
MXI1, WASF1, KCND2, TMED4, PCDHA9, AP2M1, MCMBP, UBE2V1, SLK, RBM28, EXOC6B, GRIA2, RALGAPB, NRN1, LRP2, TNPO1, LNPEP, ETV3, SLC25A44, TMPPE, VWF, DICER1, SEL1L, PYGL, CHD8,
SENP6, INO80D, MN1, IFT80, ARHGEF4, ABHD17B, CNOT6, SMPD1, SLC27A2, SCYL1, ST18, TOLLIP, AKAP1, NFIX, TOP2B, PHLPP1, SCG2, TMCO1, GTF3C2, FAR1, UHRF2, ATR, MYH9, ESYT1, EDEM1,
AGFG2, NSG2, KAT5, VARS1, PRKACB, CSNK2A1, PRRC2B, YIPF6, PROS1, SEC24D, ENSG00000288550, GIGYF1, ENSG00000198211, COPS4, TECPR2, SYNJ1, APBB2, TSPYL5, SLC4A7, SFXN5, ITGA9, MMGT1, CHD6, FERMT2, EEFSEC,
CNTNAP5, ZBTB14, COG8, CREB1, TAPT1, CREB5, NCLN, PABIR2, STAU1, SLC30A4, MYO5A, RYR3, ZMIZ2, DOCK11, COL18A1, MAP2K1, OTX1, MCM5, IFNAR1, USP2, NLGN1, GRIA4, QKI, ELN, SYT14,
PTPRO, SCAMP2, ITCH, SLC6A11, HIPK1, LMBRD2, RASL11B, MORF4L2, PNPO, ARPC1B, SEZ6L, PSMD2, CADM2, CIAO2A, SCN2B, BOK, FBLN1, KDF1, ANKRA2, ELOVL1, BCAN, PDHX, CDK5R2, RELCH, KAT6A,
ZHX3, NYAP2, NUFIP2, ANK2, NOP2, RIMBP2, ARFGAP2, GNG11, PRUNE2, MAST4, PTPRF, CALM1, LZTS3, KDM5D, CCAR2, SYNPO, ATRX, DMXL1, TOMM70, KLF9, NLGN2, LHFPL2, CTDSPL2, OCRL, CBLL1,
KCNF1, EVL, KPNA6, ATG13, ZC3H6, PNMA2, POU2F1, MMP16, UBP1, GNAS, RILPL1, LRP12, ATXN7L3, NOTCH3, CCDC7, PCDHA6, SNX17, CCN2, MAP3K2, PREP, SYNJ2, CNOT7, NCAPD2, P4HA1, SLITRK2,
MAPK6, NACC2, ZDHHC18, USP8, PUM1, CBX5, MARCHF6, DHX9, CERS6, PTPRT, UTP6, PLPPR4, RNMT, GTF3C3, SMOC2, VPS11, FTCDNL1, DRP2, CCDC50, SRRM2, SLC37A3, MYT1L, TRIM47, FOXK2, CNN2,
STS, CMTM4, RAD51C, TNFRSF21, GRHL1, PGLS, MEF2D, COL3A1, ENSG00000285283, SLC61A1, SGPP1, IGSF3, AMPD2, TMEM87A, PIK3R3, FOXN3, CAV1, CFLAR, CTSB, BKGD, KALRN, HBP1, WDR11, NDUFB11, TGFBR1,
GALNT1, EXT2, DYNC1LI1, NAA35, PCDHAC1, NAV1, TUB, ZBTB18, BRD1, EXOSC10, CRACDL, SLC38A2, ANKS1B, EDEM3, UBE3C, RIOK1, MSH2, PIP5K1A, CLIP4, BTG2, XKR6, ACSL6, BTBD7, MCC, VPS16,
EML4, CSPG4, PNPLA6, RUFY3, ATP7A, SLU7, IQSEC2, CCNI, PAFAH1B1, SOS2, ZCWPW2, SNX14, LMTK3, FBXW2, SLC19A2, NUDT16L1, PLD3, TMEM132B, TRIM6-TRIM34, ENSG00000289027, TMED8, ZNF593, TMEM87B, RPN1, ENSG00000279983,
FOXJ3, URGCP-MRPS24, YTHDF1, MRPS27, IPO8, ABLIM1, WDR6, MAP3K4, RCC1L, MPI, CAP1, SGPP2, SRSF2, AFDN, CDK5R1, ST7, CACNA2D1, IRAK1, ST3GAL6, LIG3, SF3A1, TSPYL4, DIP2B, CAST, SASH1,
DHRS3, CNKSR2, PLCB1, MAP3K9, RPL18A, TCN2, RTF1, GRM3, FLRT3, PHF24, KMT2C, ADCY1, WWC2, ARHGAP20, ELAVL2, PURA, CYB5R2, PHLPP2, CREBRF, RALGPS2, RSU1, KCNT2, TMEM33, ENSG00000283765, MRM3,
IFITM3, PDK4, MADD, USP54, DLG2, PCDHA4, USP30, RNF19B, NCAM1, PSD3, ADGRB1, PHF23, TAGAP, MR1, CAND2, MTMR9, ENSG00000285779, LRRN3, ZFYVE26, ITPR2, LMCD1, THBD, DCUN1D2, PCDHA3, SPRY1,
PGM2L1, EIF2S1, PAXBP1, SNRPD3, GPR137, CARD10, EPS15, RAB3GAP1, NBAS, RXRB, MRPL58, CRELD1, MRTFA, TPGS2, MAP6D1, PIAS1, PHACTR4, CRIM1, FSTL5, RAPGEF2, EFCAB14, FHL2, EPN2, TBL1XR1, ADAM22,
DTX2, PCDHA7, SMG5, NF1, MTDH, PEAK1, THBS1, CUL1, FAM171A1, CAMK2N1, METTL25B, FBXL18, PRKG2, VCPIP1, ASCC3, RSF1, WIPF1, ALCAM, ABR, TNRC6C, KIF13B, PPP1CB, ALDOA, NIPBL, HSD11B1,
LPCAT1, CPLANE1, ANGEL1, DLG1, PRKCA, SEMA3G, TRIM28, DNM3, TMEM9, MEGF9, HSPG2, VSTM2L, PHF3, TRIM34, PARD6A, ZNF385D, NR3C1, RFX3, GSTM2, NEGR1, RTL6, FSD1L, ENSG00000288710, SETD5, ROCK2,
ENSG00000288681, ST6GAL1, APEX1, EBAG9, ING1, BOP1, GATAD2B, FOXG1, SLC20A2, LMO3, CNEP1R1, CSF1, ING3, ABCA3, SCN3A, ERN1, NUTF2, PANK1, TADA1, LMAN1, RABL2B, PCDHA13, SZT2, SAP30L, TMEM47,
TRAPPC14, WASHC5, FAM131B, DGKH, RYR2, CMKLR1, PCDHA1, ELMOD1, ATP6V0A1, UHMK1, NECAP1, GGT1, WAPL, PHF6, LDLR, CCNB2, MIMS1, ZNF608, HERC1, ALS2, ACBD3, MAP1A, KNDC1, ZNF506, ZBTB5,
SMAD7, EEF1AKMT2, ATMIN, CNOT10, MAST3, KIF21B, SORBS2, PEX6, IRF2BP2, WWTR1, RINT1, PCDH9, ZC3H7A, EXOC2, SAMD4B, SVEP1, DNAH14, PDCD6IP, ELMO1, H4C1, SNAP91, CLTC, POMT2, NAV2, ENSG00000258539,
KPNB1, PAIP1, PATJ, TFB1M, CLMN, MYADM, BCL6, XRCC6, SARS1, LRP1B, TBC1D4, TLE3, LCP1, COX4I2, KIF1A, NDUFS8, FBXO41, MYD88, MVB12B, FKBP8, TFRC, ENSG00000288520, NUP133, PCOLCE, ALDH18A1,
ITPKB

Targets supported by TRAP (1):
MYC
